Organism: Aspergillus nidulans FGSC A4
Source: Gene Ontology annotations
Aspect: molecular function
Evidence codes: IBA biological aspect of ancestor; IEA electronic annotation

Genes annotated directly (5):
- ANIA_06325: enables, IEA
- ANIA_09497 (haloacid dehalogenase superfamily protein): enables, IEA
- ANIA_05939: enables, IEA
- isn1: enables, IBA; IEA
- ANIA_09402 (uncharacterized protein): enables, IBA

Further genes annotated to more specific terms (1):
ANIA_06188

GO term: 5'-nucleotidase activity
Catalysis of the reaction: a nucleoside 5'-phosphate + H2O = a nucleoside + phosphate.
Identifier: GO:0008253
Synonyms: 5' nucleotidase activity
Parent terms: is a nucleotidase activity
Child terms with annotated genes: 5'-deoxynucleotidase activity (1)
